Regulator (lncRNA or gene): THAP9-AS1 (THAP9 antisense RNA 1)
Species: Homo sapiens
Database: LncTarD

Positively regulated targets (3):
- SGMS2 (sphingomyelin synthase 2): Esophagus squamous cell carcinoma, ceRNA(miR-335-5p), cell proliferation(-);cell migration(-);epithelial to mesenchymal transition(-);apoptosis process(+); PMID 34273804
- SOX4 (SRY-box transcription factor 4): Esophagus squamous cell carcinoma, ceRNA(miR-133b), cell proliferation(+);cell migration(+);apoptosis process(-); PMID 33854048
- YY1AP1 (YY1 associated protein 1): Pancreatic ductal adenocarcinoma, ceRNA(miR-484), cell growth(+); Pancreatic ductal adenocarcinoma, phosphorylation, cell growth(+); PMID 31831555
